Factor: ASH2L (ASH2 like, histone lysine methyltransferase complex subunit) (part 2 of 3)
Species: Homo sapiens
Database: GTRD 20.06
Method: at least one ChIP-seq meta-cluster of the factor in the promoter, -1000 to +100 bp from the transcription start site

Bound genes, continued:
PDK1, ENSG00000249740, CDK19, FAM219B, REPS1, RRS1-DT, PTPDC1, ENSG00000265028, ARPP19, RPS5, EIPR1, TRIOBP, RN7SL521P, FOXO3, POLA1, SLC27A4, PTOV1, BCL7B, SAXO2, ENSG00000253320, RPL22L1, ABI2, ZNF133, PUS7L, TEX22,
DPY19L3, RWDD3-DT, PBK, MTMR3, EDIL3, C1GALT1, NFKBID, TDP2, ENSG00000231856, TFCP2, DCAF1, AP001178.1, ZNF709, ATAD2, C8orf44, LINC02166, AP2S1, LCN15, MAZ, MAP4K3, HSPA4L, RREB1, ENSG00000267144, SLC30A5, SLC39A3,
TSLP, ZNF711, ENSG00000152926, ZNF747-DT, MIR3680-2, OSCAR, ZWINT, SRP14-DT, FRMD5, SAXO6, DCTD, PPP4R3B, SELENOI, PTPN23-DT, SNX13, ENSG00000236172, ZMYM4, TMEM161B-DT, PIGK, ENPP3, ANKRD10, PLCD1, SNHG32, BCAT2, NCSTN,
HOMEZ, PPP3CA, SRRM1, LIMK2, ENSG00000215067, FAM229B, CUL1, ENSG00000227398, ENSG00000280040, LRRFIP2, INO80B-WBP1, CEP78, KLKP1, EXOSC8, RSU1, ENSG00000228144, PMS2P4, ARHGEF11, ENSG00000257800, POLR3B, TRAPPC4, CAPRIN1, CBY1, ENSG00000260927, ENSG00000271918,
ENSG00000253552, RPL3, IGF2BP1, ENSG00000260148, DBP, ZNF525, ABRAXAS2, PCMTD1, HSD17B4, FTH1, ENSG00000249085, MARCHF3, ENSG00000228801, ZC2HC1A, PALS1, IKBKB, SHPK, RTTN, EP400P1, ADGRA3, TGS1, RCBTB2, XPC, HLTF-AS1, RCC1,
AC144450.1, WDR37, ENSG00000263212, NEURL1B, ENSG00000271991, PKP4, PRKDC, CBX4, MTHFD2L, CHIC2, STON2, COQ2, UMPS, FLII, ANKHD1-DT, FAM43A, CCNK, MANEA, ENSG00000111850, SNRPA1, PIH1D2, SREBF1, ARHGAP11B-DT, LRRC8B, TAF1A-AS1,
RN7SL2, EP300, TRIM4, PSEN1, EIF6, PPFIBP2, EIF4EBP1, FAM174A-DT, AP004609.3, INSR, ECI2-DT, Vault-3, TRIP13, MARCHF6-DT, AC016738.1, GTF2B, EPB41, CNNM2, ENSG00000218198, SEC23A-AS1, ENSG00000176912, NDUFB2, U2SURP, HADH, ENSG00000266149,
ASNS, NR3C2, NKAP, RAB37, CCDC28A, SERINC4, SPRYD4, ENKUR, DUS4L, PSMD2, TRMT10C, PRPF6, RPSAP31, THOP1, SYNE2, POLK, C7orf25, CMC2, METTL14, UEVLD, ZNF566-AS1, LONP2, ENSG00000267322, ILF3, C5AR1,
MGAT5, ENSG00000272195, VDAC3, MRPL54, COPS8, AP3D1, DDX27, ANKRD13D, ANKRD17, TZMP1, NDUFB3, NCOA1, PPP1R10, GLDC, AP5Z1, LOC102724087, RPS19, UBP1, RAB3IP, LOC100419928, DTX3L, PRKX, MFN1, HSP90AB1, QSOX1,
CCNB1IP1, FOXN2, COMMD10, SART1, GOLIM4, ENSG00000004866, CALHM2, MAF1, MBOAT1, CCDC186, DHX9, NFX1, FBXO45, KRR1, SLK, LRRC42, RNF10, AC092720.1, PEX39, SNX27, CIRSR, PPWD1, MIGA1, FBXL8, LINC00652,
SOD1, CELF3, RTF1, DAD1, GNL1, GPN1, ACP2, XRCC6, HSPG2, SSU72-AS1, GAS2L3, AC011466.1, SNX30-DT, CEP131, CCDC47, POLR2J4, PCNX3, ACAA2, GPHRA, MIR4733HG, KLHL42, THYN1, CHD9, RALA, TRMT1,
PTPMT1, ARPC1B, TMEM183A, MRPS18B, SP3, TMEM134, ENSG00000226580, PPIG, DET1, PYGO2, PHB2, SNX1, SYK, DECR1, KIF1B, ENSG00000267147, ENSG00000227775, WRNIP1, RRM2B, EXOC2, ENSG00000273179, TVP23B, SAXO4, ENSG00000265008, CDK6-AS1,
SLC33A1, BHLHE40, DZIP3, GSDMD, STARD4, ERCC4, KCTD21, HMGN4, PTMS, PDCD10, FBXO31, RASSF4, ZFYVE1, MINCR, RB1-DT, ENSG00000272081, ZNF184, ANKRD17-DT, ENSG00000223797, AL138966.2, CAMKK1, ITPKB, AC025580.3, PDS5A, ENSG00000263917,
CLUL1, TMEM87A, ENTPD3-AS1, KPNA2, C2orf92, CATSPERG, DOLPP1, AC012358.3, LOC105371734, AC009133.2, BIRC3, MEX3C, DEXI, ZC3HC1, HLA-DMA, GNA13, BUB3, MNS1, ENSG00000272888, ACAP3, TMEM167B, ENSG00000267360, AKT2, HMGA1, ENSG00000233720,
PBRM1, MROCKI, PRRT1, TNIK, KAT14, RBSN, STAG2, OSGEP, DIP2A, ARPC5L, PRANCR, AC004257.1, UBQLN1, TRPS1, FCHO2, ERN2, KLHL2, GPER1, NOL10, NBPF12, TOGARAM1, RTBDN, TRAPPC12, RFC4, LRRC4C,
KLF15, NRXN3, SMAP1, ENSG00000257921, RIF1, CYB5R4, SKIC3, ZBTB4, ENTPD6, RNA5SP21, RPL37, ENSG00000257135, RPGR, HECTD3, MRPL2, ATP2A2, H2BC5, BMPR1B, MRPL53, N4BP1, MTF2, ENSG00000249738, ZMAT5, ENSG00000225205, RSPH14,
DCAF8, ARRDC3, IGHMBP2, SYN3, ZNF511, CNPY4, SMG1P3, MIRLET7I, WDR90, CYB5A, MRPS18C, CCDC59, ARL5A, NMD3, SNORA21, RBM4, ECHDC2, STX4, ELMO3, LRIG1, HMGXB4, POLR2E, SCAP, URB1, NIPA2,
OSCP1, ENSG00000141979, MIB1, NCOA7, MXI1, MARK4, CASC2, PCYT1A, ENSG00000263293, CHURC1, ATP8B2, AL035420.3, CNNM3, ATG9A, PIK3CA-DT, COMMD6, DCAF15, GOLGA8B, DBR1, NDUFV2, AC005288.1, EIF3D, CLPTM1, TMEM237, SEPTIN7P2,
ENSG00000233396, ENSG00000273998, LIN52, CENPL, PRKD2, NDUFA3, TNKS2, NFIA, ENSG00000273004, SNHG15, WASHC4, MIR2113HG, COA6-AS1, TMF1, HACL2, LINC03146, NEAT1, TSPAN31, HSPA5-DT, PPAN, STX2, ANKRD42-DT, IMPA2, TYMS, RPL13,
UQCRC1, ZBTB17, DNAJB2, ROMO1, AL133346.1, FBXW9, YTHDF1, LARP1B, IGSF3, PPP4R1, KLHDC10, FBXL7, PRPF39, ACOT8, CPNE7, ENSG00000272916, SUGT1, DYM, AL023806.1, ZNF354B, ANK3, PPM1K, SLC11A2, SMARCC1, GPSM2,
AVPI1, ATG3, SETDB1, AL357314.1, ENSG00000240429, ANKHD1-EIF4EBP3, ACVR1B, CEP41, LNCATV, NOC3L, FHIP1B, TRAPPC10, RPS12, DIP2B, PRDM2, G3BP1, TRMU, WDR77, ZDHHC4, SNORA9, TAF12, BRMS1L, PRH1-PRR4, NUDT5, PPAT,
ATP5F1A, LBHD1, FAM162A, AKR1C3, CLINT1, SMG5, PCBP2, NIN, ZNF276, HEXA, MIR4634, AL162497.1, ATL2, PRKCQ, GGN, PYGO1, GEMIN6, FRMD4B, TXNDC15, EXOSC9, ANAPC5, CCZ1B, BAZ1A, ARHGEF6, CTNND2,
ZBED4, RAD1, ZNF786, FRG1CP, ENSG00000279602, CDCA7, CBX2, LRRC8D, ZBED8, TGIF2, AKAP7, ZNF7, FANCG, NAA25, SMARCA4, ZC3H8, NUCB2, RASIP1, STIM1, RPL21, STAT5B, PI4KA, H6PD, ENSG00000234233, FBXO33,
CLCN7, ADCY6-DT, EEF2, TMX3, CCDC57, CEP76, TOMM70, ATG10, LRP11, BCCIP, VPS41, TMEM260, AVEN, CYLD, AC069148.1, PWWP3A, TMX2, IPO7, ATP1B3, ELMO2, HERC1, FLJ38576, PSCA, VCPKMT, GTF2A1-AS1,
BRIX1, IFI6, DNAJC3, ZSCAN23, CKMT2, SCAANT1, HSPA9, FKBP15, COMMD2, IL7, RFX2-AS1, LACTB2-AS1, C11orf24, FBXO6, GPR143, NUP37, PPA2, DHX57, LOC105372430, TAX1BP1, KIAA1549, ENSG00000197943, LPP-AS2, ICA1L, HISLA,
SKP1, CUL2, CLCN3, BBS7, PIGO-AS1, ZNF396, FIGNL1, STX18-AS1, WDFY3-AS2, PRKCE, IPO9-AS1, B4GAT1, MINK1, TMEM222, ZNF516, MIR378A, SPAG1, ENSG00000228265, ENSG00000272853, ELL3, QTGAL, ZNF586, AXIN2, AC078802.1, PLS1,
SEPTIN8, PFDN5, NIPAL1, AL356488.2, SLC25A37, LOC101928565, WDR35, ENSG00000227799, ANKRD23, PSMA3-AS1, CEACAM16-AS1, FBXL17, DYRK2, ADCY6, GSTM3, RMDN1, ENSG00000260031, ARF4, ALDOA, SARNP, SMDT1, CTSA, PRPF18, PARP9, MAPKAPK5,
COG4, RNF213-AS1, FBXW2, PRSS16, PIERCE2, ENSG00000279901, GPATCH4, H2AC13, TNFRSF11B, PNPLA6, ENSG00000228624, HNRNPAB, AC005342.1, CCPG1, PRMT2, AFTPH, ZNF671, AC016831.1, TNRC18, RGL2, GPN3, HNRNPUL2, ANAPC15, POGLUT1, SNX30,
CUL5, CARD8, MYO15B, FMC1, ENSG00000225979, ENSG00000176933, LTV1, ERMAP, SNRPD3, AHSA1, ENSG00000259251, MRPS33, SNHG29, GPAM, TAF1B, GSPT1, PANK1-AS1, TRIB1, ENSG00000256206, CASS4, ENSG00000237494, ENSG00000282836, TXN, UQCC2, EXOC6B,
GMDS, TUBD1, FEM1B, TPD52, ENSG00000111780, ETFRF1, POM121C, P3H1, AC243547.2, TMEM62, MTHFD2, SHANK2, EYA3, ENSG00000277496, KCTD1, ZNF813, NRG4, LIN54, GBF1, SPTLC1, ASAP2, ENSG00000215838, MBNL3, ERCC6L2, ENSG00000260572,
RBM33, SDHAF1, ENSG00000226747, PRDM10, SGSM1, LOC124904917, NACA, SIK3, ENSG00000181227, SOCS6, CLPX, IL18R1, SMG6, SMIM30, MBD3L1, PGM2L1, CD248, RNF220, PARN, DBF4B, COL4A6, METTL5, GOLT1B, RB1CC1, COPS9,
SPEF2, UBE2D4, AL132857.1, HCFC1, CLPP, C2orf68, FAM13B, GPATCH8, RAP1B, DDC, HDAC2, JAG1, PLEKHM3, PCGF3, CAPZA2, RPS6KA2, CLCN6, GPR199P, TEAD4, ENSG00000272556, INTS6L, AL442128.2, GGA3, GALNT3, ZNF526,
CIT, RNU6-7, AC135050.5, ENSG00000224220, PIK3C3, TMEM117, ZNF121, DICER1-AS1, NPM1, GUK1, SQLE-DT, GNL3L, ADGRB3, SECISBP2, CLK1, TBC1D17, CTDNEP1, ENSG00000276805, SCYL1, RFC1, NDUFA5, CTNS, PPP1R37, TAF10, ZNF594,
AC246785.3, EPS15-AS1, HAR1B, PTPRD, MASTL, HNRNPH2, PACRGL, ENSG00000198948, ENSG00000251161, SPOPL, AP1B1, EZR-AS1, SHFL, VPS13D, PPFIA3, C9orf72, ENSG00000260233, ZNF529-AS1, ENSG00000240063, TRIB3, COPS7A, CNOT4, RWDD4, ENSG00000259843, C3orf52,
NPY5R, ATF7IP2, TRAPPC8, PEX1, TOR1A, AAK1, ENSG00000277602, DUSP12, ENSG00000226200, TFEB, GHRHR, ZNF688, ENSG00000279423, TUB, ENSG00000223473, AC026191.1, BLTP2, FBXO48, DOCK4, HYCC1, YIPF5, CCSER2, TM4SF19-AS1, LINC01053, RABGAP1L,
ARMC1, AC012485.1, RFESD, GPR173, ZNF692-DT, SFT2D1, ENSG00000267059, TGIF1, DHTKD1, PABIR1, ARHGEF12, FYRD1, PMF1-BGLAP, USP3, ZKSCAN2, CCDC184, SNRNP40, BCL2L1, RPL30, ENSG00000263307, LATS1, IL12B, ATP10D, ZNF687-AS1, MBD5,
RNU5A-8P, RBFOX2, AL590714.1, SSC4D, HSD17B6, CLSTN1, EDN1, EPM2A, PELP1, SPRY1, EIF2B5, OGFOD1, INTS11, PSD2, HLCS, RPS6KB1, WDR83OS, SANBR, TM2D3, DOC2A, TTC39C, ATP5MF-PTCD1, ENSG00000281571, KCTD5, HUS1,
DLC1, ZNF76, GIN1, ANKRD49, MATR3, POU2F1, NDUFA9, SLC1A4, EED, KRI1, SERTAD3, POLD3, SENP7, CHURC1-FNTB, CEBPZ, MDN1, THUMPD3-AS1, CROCCP3, HNMT, LARS1, STK11IP, DNAJC9-AS1, EMC9, SLC35D1, ACAD11,
PPOX, APC, RAB33B, ZNF195, BTN3A1, GALNT2, CHFR, ENSG00000213904, ENSG00000236643, TMEM50A, AC087623.2, NBDY, NCAPD2, BANP, KMT5A, ZNF620, ENSG00000227262, CYTH2, DRAM1, LRP4-AS1, ZNF764, FMC1-LUC7L2, AL049796.1, ATP8A2, COX20,
NAPEPLD, PRKAA2, PHIP, CKAP2-DT, MPRIP, TSKU, PPP1R3E, GAR1-DT, ENSG00000229931, CCDC138, SNAP29, IZUMO4, SMG8, BTG1, TRIM5, GYG1, MIR4278, MMP2, ENSG00000253257, MAP3K4, SLIRP-OT1, CTNNA2, ARF5, NPAS1, HSD11B2,
PSMC4, VPS51, MRPL9, HPS5, FO704657.1, GSTM4, MTRFR, TRIAP1, C6orf62, SULF1, AGBL3, FCF1, MRPL17, MRNIP-DT, SPICE1, BEND3, ENSG00000232912, TSPAN10, DBF4, ST3GAL6, HEMK2, ETV6, ODC1, C17orf75, YIPF2,
ARL15, OSER1, ZNF165, ENSG00000270761, AC025262.1, DPP4, PLEKHH2, PSMB4, SKA2, CRYGC, JAZF1, SIVA1, AL365356.4, ARRDC3-AS1, CHIC1, AC010997.5, RERE, RNVU1-3, AMBRA1, PICK1, PC, COA1, AL451085.1, UBN2, CDH13-AS2,
NUP50-DT, PPP2R5C, EHHADH, PPM1B, NPL, ZMIZ2, ACOX1, NIFK-AS1, MRPS2, TMEM50B, FANCD2, NPHP4, KCND2, YIPF4, TMEM64, NFIX, RBM12B, NQO1-DT, RGL1, RBM27-POU4F3, PSMB9, MTREX, BAZ2B, MOSPD3, ENSG00000115239,
RAD17, MRM2, NUP153, ENSG00000279809, CBX3P2, NAA60, WDR3, ENSG00000230521, BHLHE22-AS1, TBC1D8-AS1, CPSF6, DARS1-AS1, CANX, RELL2, IKZF5, ENSG00000237517, LMO7, UBR1, PIPOX, NRIP1, WDSUB1, SHLD3, SUPT5H, ZCCHC2, ALKBH1,
GK, REV1, E2F6, ZNF547, NUDT2, GPR158, C5orf15, THRAP3, TMEM14A, RTRAF, USP16, BUD13, HABP4, GLRX, DEDD2, TNKS2-DT, CYB561D1, PLEKHF2, IFT25, ENSG00000279840, TP53TG1, NCK1, BRIP1, IPO4, ATP6AP2,
UBE2N, TBC1D31, DYNC1LI1, RPL22, EMSY, ITCH, WDR53, DTNA, MYO3B, TMEM164, AC012368.1, TDRD3, ENSG00000171714, HNRNPL, KSR1, SQLE, GMEB1, SNHG19, SNHG1, VAC14, MTHFSD, TMEM38A, RFT1, HYAL2, ATF6-DT,
TIMP1, AL020996.1, HDGF, ABCE1, COG5, VPS37D, CHEK1, LINC02076, LAMTOR5-AS1, BOP1, PDHX, PCDH7, GNS, SNAI3-AS1, GNG5, ZNF532, SIAH2, RIDA, COPZ1, VIL1, TCF4, ACYP1, OCEL1, NALF2, ZC3H4,
ZNF70, DCP1A, DTNBP1, IGHV1-69D, AC145285.6, POLR3E, NEMF, CSNK1G1, EID1, INAFM1, CLCN5, ENSG00000251015, DDX24, SERPINI1, TNFSF11, TRPM1, TENM3, YTHDC2, ENSG00000260352, GLRX3, PDZD2, ENSG00000256500, CELSR3, CCDC51, MHENCR,
SEC23B, RAB29, KDM3A, SP5, ENSG00000240006, EDRF1, AC015912.3, KTN1-AS1, CNBP, AC121338.2, ENSG00000230641, PMPCB, BFAR, NPC2, IFIH1, TRIQK, ENSG00000249249, CTDSP1, TBCCD1, ENSG00000228274, SREK1IP1, ASAH2B, RN7SKP175, SLX9, RPL34-DT,
ENSG00000224032, ZFAND3, MICOS13, DNAJB9, CCDC174, AC243571.2, ZNF438, GLUD1P3, TSHR, SNORD104, TRIM6, ABLIM1, CENPS-CORT, ADHFE1, AFG2B, IP6K2, MYNN, ENSG00000257953, ENSG00000170919, MIA2-AS1, MTRR, CEP44, ROCK2, AC005523.1, SLC25A25,
NHLRC1, PLEKHH3, UBA6, AC064836.3, GPX8, RPS26, HDAC6, KANSL1L, TBCC, CCDC43, PIGN, DONSON, ARL16, SCN8A, FBXO41, AC092171.4, OGFR-AS1, MAK, ITPK1, AC004771.4, MARK2, PPP3CA-DT, LOC124901355, RPL13A, MIR618,
PRELID1, SLC38A9, KCTD2, ETV2, LMF2, ENSG00000261553, KIF20B, UCHL5, ENSG00000272657, ENSG00000141858, MRPL47, AC068205.2, ENO3, RNF32-DT, GTF2H1, MFF-DT, RAD51D, CABIN1, CHKB-DT, ENSG00000283515, CCL25, SPAST, TRABD, HERC5, CAV2-DT,
BLTP3A, ENSG00000235042, UBC, ENSG00000260669, KAT8, WBP4, CAMTA1, ATP1A1-AS1, ARHGEF16, CDC23, FRS3, BMS1P4, EPS8, NTAQ1, COA7, ISY1, DAB2IP, LINC02739, SNAPC2, NDUFS3, ACSL5, HPF1, POLE2, TUBGCP2, CYP4V2,
ZNF776, GDAP2, TRMT11, DCXR, ADK, ANAPC13, BPGM, NDUFAF3, PARL, NFIC, RDH10, LAX1, AL358933.1, SDAD1P1, GPX1, TAX1BP1-AS1, ENSG00000274317, AC023389.1, MED7, ASB7, GTF3C1, GTF2E2, CHAC2, ATP13A3, TMEM185B,
MINDY2-DT, CCL3, AFG2A, REST, WDR27, ENSG00000249599, FDFT1, MARK3, AC100778.2, ENSG00000260170, FUBP3, CDKL2, TXNRD1, MAPK1, ENSG00000245322, AOPEP, DLG1-AS1, MAGI2, CENPS, ZNF202, SAXO1, PPP1R18, UBAC2, NECAB3, PRKRIP1,
GFPT2, ERP27, TPRG1L, LARS2, XPO6, PPIL2, LINC02328, PARP6, EPHB1, AC090912.1, ASB6, AC096536.2, TTC3, ZDHHC17, RBM14, TBP, NAT9, RNF215, MEGF9, ENSG00000224157, CALML4, NEK3, ZNF623, HMGCL, NADK,
RC3H1, USP39, GATC, WDR70, NMI, GTF3C5, DTWD2, LINC03100, ENSG00000272459, ENSG00000202360, HNRNPC, PVT1, RANBP3, ZFR, STOML2, BORCS5, RNPC3, HIF1A, GPANK1, ZNF791, ENSG00000256742, IFT80, ENSG00000273249, PABPC5-AS1, TRIM46,
ERCC6L2-AS1, MFAP3, KDSR, TRPM7, ABI1, CCDC88C, ZNF646, ENSG00000248503, APBA3, POLR3A, HEG1, C8orf33, ATP23, TWF1, MET, PFKM, TAOK2, MMP15, OAZ1, NSA2, NPRL3, MAPK8IP3, DCAF4, PPM1F, MAPKAPK2,
RFWD3, AC015878.2, SPRED3, SMIM7, SNORD58A, PPP1R21, RACGAP1, AUP1, NCOA2, SMARCC2, PTPN14, ZBTB25, GOLPH3, SNRNP27, ENSG00000280987, RASGEF1B, RANBP3-DT, SRRM5, SMG7-AS1, EEF1E1, KIAA1143, AC103952.1, TOB2, YJU2B, ENSG00000279114,
MIR4521, AC104187.1, SLC20A2, ENSG00000273155, WRAP73, OPN3, FABP5P3, ENSG00000230337, B4GALT6, GRB2, HECW2, UBAP2, GRK4, NDC1, SCRN3, PMS2P3, ITGA7, VARS1, PRIM1, CHKB, LOC107984643, NDUFB7, ARHGAP12, SMC2, AC100778.3,
ENSG00000260851, AL449266.1, RBM43, ENSG00000237054, SPEN, ARFIP1, LINC00680, SETD4, ARHGEF7-AS2, C16orf46, LOC124900291, ENSG00000139323, ENSG00000272104, CD274, AC026202.2, RBM23, CCNG2, CD247, MTURN, ZMYND8, AC025287.2, DYNC2I1, ITPRID2, SLC25A11, EEFSEC,
DPH3, DNAJC13, TRIM35, MARS1, RNF19B, TEPSIN, ENSG00000231909, GOT2, SZRD1, ABHD10, DNAJC7, MIR5091, AP4S1, CEP104, MYH7, PELP1-DT, VOPP1, AC010768.4, ENSG00000231265, EXD2, LEPROT, SLC17A5, TASOR2, CTNNA1, TMSB4X,
LAMC2, AC104794.2, MIX23, DSTYK, AC074050.2, ELF1, ASCC3, RAD18, EDC3, FMO5, SDHAF2, RBM3, EPC1-AS1, TATDN3, ENSG00000224786, MSRB1, SWT1, LRRC58, HIGD2B, CLEC16A, CHST11, TSLIG2, SHCBP1, PSMD13, DNAJB12,
SPATA4, POLR3F, NFIB, SLC9A5, IRF3, GOLGA8A, AL662844.4, FANCI, CDKL1, USP49, TAS1R1, METTL8, OGA, COPS6, GIPC2, AC093503.1, ENSG00000242337, SH3BP1, SHQ1, THAP12, MAL2, AL359397.1, ENSG00000253553, PPIL6, PTK2B,
GTF3A, AC012306.2, ASH1L, ZFX, ARFRP1, RPL36, NME7, ALG2, ENSG00000255292, DDX10, KCTD7, FAM47E, CTNNB1, CYB561D2, SEC24D, GPATCH2, PRMT9, CRB2, ZNF585B, DDX59, MRPS5, RFFL, ENSG00000280440, CEP97, NDUFAF1,
AARS1, TAP1, CLP1, FLCN, GNAS, ZNF641, IL15, CA5BP1, THOC3, GALNT11, LINC00926, COL19A1, PRKAR2A-AS1, XXYLT1-AS1, ZNF598, ZNF668, BRD4, ATAD3A, MCU, HCG9, NEK9, TYW5, TMEM232, LINC02282, IBA57-DT,
SEC61G, CALHM6, C9orf43, AKAP8L, FAM24B, IQGAP1, C5, MED1, ENSG00000254860, LIFR, ENSG00000245059, TRMT61B, H3-3B, MAPDA, PIGO, NCOA4, CYBC1, LCA5, ZC3H12C, LIN9, CEPT1, IQGAP2, CPEB3, FLT3LG, COX8A,
HSP90B1, PDZD8, SPATS2, FUT8, BARX1-DT, CEP152, MSH3, THAP11, ENSG00000250938, CT75, ZDHHC2, BCKDK, CALM2, HAUS8, GPHN, CTNNBL1, XRN1, LYRM1, ZNFX1, RBBP8NL, TBC1D19, FAM107B, ATP2C1, GSE1, PIK3CB,
ENSG00000228201, SAMD11, LINC02961, AL449423.1, PGP, KATNAL2, METTL18, DGKA, MYL12-AS1, SLC12A2-DT, OTUB1, DHRS12, MED21, AC051619.8, HAGH, SEM1, PIGX, TDRKH, CHM, HARS1, CD164, ZNF146, LSM2, AP2B1, UBA6-DT,
ENSG00000240790, SNORA26, SLC4A1AP, ZFP69, PAK4, SPOUT1, CDK11B, APBB2, LNP1, PSPH, STK32C, AC145285.3, GABPB2, ENSG00000268061, ENSG00000248693, PTDSS2, SGK3, SPG11, AC007881.3, IMP4, RPUSD4, IQCB1, STX18, RPGRIP1, SNORD25,
FAM184A, LRMDA, REXO4, FBXO3, ENSG00000282827, SF3B6, PDE6D, ARL6, ENSG00000267676, WASHC5, RAB6A, SLC22A20P, SLC35F5, CBX3, CPAP, TCIM, POMZP3, C1RL, MYLIP, LYPD6B, CRYM, NET1, NUDCD2, RAB11FIP5, PIGU,
ZNF706, IRAK4, RNH1, SORL1, COX17, CSNK2B, AIFM1, SMG9, VSIG10, ZSCAN20, AC004233.1, TRPV3, NECTIN1, CLASP2, NBPF1, OGFOD3, NECAP2, UTP3, ENSG00000264070, ZFP1, RGMB-AS1, YPEL3, LINC01012, ZDHHC15, RNF145,
ENSG00000258790, USH1C, RB1, CFAP43, ENDOV, AGFG1, NLGN2, SCAMP4, SENP5, AC001226.1, FGD6, PCYT2, LOC100507250, LINC01909, EMG1, AP001432.1, LINC01549, TMCO1, CREBBP, MCOLN1, AL645608.1, ENSG00000249572, RBM5, ARID5B, ENSG00000163156,
VPS37C, ENSG00000254929, RBKS, TNIP3, ENSG00000257725, AP005329.3, LINC01152, SLC24A3, ZNF383, PHLPP1, ZNF134, ABHD17B, PAFAH1B1, ENSG00000242073, NUP107, AP000781.1, PHF21A, MAP3K1, SRP54, SCAMP1, AC015726.2, AIMP1, MRPS7, ENSG00000253669, C19orf53,
HK1, TRAP1, TCF3, AC009570.1, CELF6, TET2, SCAMP3, CELF1, ENSG00000229862, GBA1, RPS2, AF129408.1, ATRX, CTIF, AL138831.1, SMARCA5, ZNF460, GNPDA2, MON2, AL049780.2, CBLL1, ENSG00000259522, COL1A1, TRAPPC2B, ECI1,
ZNF311, CAPG, ATP12A, ENSG00000167807, TIMMDC1, CATSPER2P1, CDH9, UBR5, ENSG00000274605, PHF10, AC002470.1, B4GALT3, SH3RF2, ELOA-AS1, ENSG00000255045, AL691403.2, TSLIG1, ADAT1, RPS6KC1, SMC4, PLPPR5-AS1, PHC3, DPAGT1, EMC6, TBCK,
PHOSPHO2, NSMCE1, ZNF507, NR2C2AP, ENSG00000238287, ADD3, ENSG00000272162, ZNF490, C9orf85, LAMTOR5, DALRD3, ENSG00000271040, SDC1, TFRC, FST, ENSG00000259349, ENTPD7, ENSG00000230658, MNAT1, POLB, OSER1-DT, RPL8, SMG1, UBAP1, AC007637.1,
PLBD2, LSM12, C1orf53, CLTA, HIBADH, SOX2-OT, TAF1C, HSD17B8, CAV2, ZNF844, SH2D6, TRIM25, SNRPF-DT, KLLN, ENSG00000235354, ZNF771, TINF2, GAS2, RABGGTA, PMS2, HIKESHI, KIAA0513, SCN7A, PKIA, OSTM1,
ADAM17, ZNF800, CYTH3, PIGL, MIER2, AC073842.1, ARID4A, UBE2W, CSTF2, DPY19L2P4, UBE2L3, PSMD8, SHROOM3, SLC49A4, CYP46A1, NR1I2, ANO8, ELP2, ENSG00000229291, ENSG00000246323, ZSWIM7, RBMXL1, CDCA7L, HIVEP1, SPATA2,
NUP93, ZNF562, KANSL1-AS1, MYSM1, UBXN2B, ZCCHC4, MYO18A, RPL36A, ENSG00000276302, AC009403.2, MRM3, PKIB, VMP1, ENSG00000267179, SSBP2, ENSG00000224505, BCL9, MED9, LOC105373888, ZNF614, SLIRP, AL109811.4, Z94721.1, MRPS34, KCNH2,
CFAP96, RAB20, ENSG00000255093, SLC7A6OS, FN1, PLAAT4, INIP, AC099541.1, CRYZL1, CINP, ENSG00000196826, AC009097.4, SELENBP1, CCDC92, EVA1B, C15orf61, BTN2A3P, PRXL2C, FXN, ENSG00000233547, EPCIP-AS1, LEMD3, TRIT1, ZC3H13, PPIA,
RABL3, METTL9, RETREG2, MSRB3, CALCOCO1, ADCY4, PSENEN, PDXDC1, AC078909.1, ARMC9, USP46-DT, SNRPB2, PACC1, ENSG00000283580, NEK10, RNU7-27P, CHD1, JUN, CCZ1P1, MIF4GD, PSME2, MRPS23, LINC01280, HEXD, INTS7,
ANGPTL6, NDUFB6, MEIS1, OCRL, DUSP10, TDG, ENSG00000272822, LEPROTL1, ENSG00000273674, LINC03234, MED14, KDM5C, CCAR1, KCTD21-AS1, ZNHIT3, NR2C2, ZNF569, NUP62, ENSG00000272172, ZNF45, ATF7, STK40, MCMBP, ENTREP2, ACVR1C,
RCN1, LEKR1, AC112907.3, VPS52, TAPT1, CYRIB, UBXN7, ENSG00000232065, AC074044.1, CYBA, ANP32E, ENSG00000248925, RNY3, PRPF3, PDCL3, ALG14, SLF2, ENSG00000215154, SLC35H1, ACACA, STAM, ZNF420, TAF2, FANCB, PPP3CB-AS1,
NPHP1, TMT1B, ZNF778-DT, ALDH3A2, C9orf47, CUL3, LYSMD3, CCT6B, NCBP2, AL132801.1, TTPAL, TPM1, UBE2R2, CLK3, NXF1, ENSG00000230555, AC092535.4, MYG1, AEBP2, DNAJC2, TAF8, SOBP, WDR6, TIMM22, RAB11FIP2,
RPL21P112, FBXO4, NIPAL3, PCOLCE-AS1, LCOR, PWWP2A, NPM3, COX10, ACTR6, MAHAC, ANXA4, STAU2, HAUS4, ENSG00000262481, COPG1, ENSG00000258017, ANAPC10, TGFBRAP1, PURB, YWHAB, TMEM30A-DT, GLYR1, LINC01128, CBL, ANKRD28,
PFN1, CDC42, NMT1, HNF1A, YTHDC1, TRIM14, AC120024.1, PCGF1, TMEM106B, LOC124904642, ANKFY1, LAMTOR3, PCDH1, EPB41L4B, LENG8-AS1, ARHGAP21, RNU7-60P, CNN3, CRYBG1, UCKL1, MANBA, AKAP19, UBXN2A, METTL16, JAK1,
AC010735.2, PDCD1, ENSG00000256632, RNA5SP283, TSN, ACVR1, RORA-AS1, BAG6, NNT, DRAM2, TTC31, LMO7-AS1, ZNF654, ZFAND3-DT, HNRNPD, EIF4A1, PTDSS1, BCAS3, TBC1D13, ESF1, TSEN34, HPS6, PHKG2, CATSPERD, PMM1,
PBX1, BMAL2, RABGAP1L-DT, TTK, TRGV8, SIPA1L1, ENSG00000250622, AL121944.1, ENSG00000279865, SPAG16, BCAP29, PUM1, RUNX3, NXPE3, ENSG00000279775, AC008115.1, ST3GAL1, ERGIC3, LTBR, ZNF280D, TARDBP, NDOR1, BCL2L2-PABPN1, OCA2, MOGAT3,
GRK3-AS1, CHCHD2, LMBRD2, HEATR5B, DUSP18, CKS2, MRPL24, ADORA2A, ARL3, ENSG00000250634, TRAPPC2, H2BC14, IFI16, CDKN2A, UBTF, ETFDH, GIRGL, ANKRD13C-DT, ZNF304, RFX7, ENSG00000174840, GCFC2, TOP3B, MIF4GD-DT, ENSG00000224680,
CCDC18, FKBP5, CDADC1, PKM, LYPD6, AHDC1, PLPP3, PXT1, ENSG00000269476, ZNF695, ODR4, ZEB2, ENSG00000283143, EFL1, UFC1, GDPD5, GTPBP2, PES1, FAM81A, MBIP, SMCHD1, LRRC75A, DTWD1, CASD1, IFI30,
DGUOK, AC114956.1, BLTP3B-DT, SMIM13, GZF1, ASAH1, CPEB4, ENSG00000196096, FBXO16, MTMR12, ENSG00000229539, RNASE4, SLC38A12, TTC7A, ENSG00000247199, ATP5MG, AC137590.2, ADM2, ENSG00000181741, CENPP, HLTF, TMEM203, UPP2, TUBB8, AC073842.2,
SMCO4, ELOVL5, CABCOCO1, CEP68, ENSG00000235214, ENSG00000270673, TSNAXIP1, DPCD, UTP15, KPNA1, NADK2, RBM11, MECR, CDH23, UBQLN1-AS1, AGTPBP1, AL807757.2, TULP3, ZNF292, SRRT, SLC16A6, WASHC2FP, RTN4, RNF217, RAB35,
RFK, KATNA1, BBS4, ORMDL2, ENSG00000254842, GSR, EIF3F, MOB3C, NDUFB9, SEC24A, IRAG2, GPLD1, MTX1, TMEM242, TRIM41, POLR3D, RAB19, ENSG00000270316, FBXO8, MAT2B, PTP4A1, ZNF30, AC017083.1, ENSG00000184220, UBTD2,
AC034102.3, BYSL, NVL, SHC4, TSNAX, PPIH, SRP68, DAZAP2, SLC7A5P1, STEAP2, ZRANB2-DT, GPR137C, IL5, NXN, CLIP2, SUDS3, SON, LURAP1, NDUFS1, CHST12, ETV3, KIF9, WDR55, ZNF836, CYC1,
PECR, TRMT44, TRAPPC14, SYT4, CYFIP2, WDR31, VIPR2, SNAP23, ZDHHC6, MRPL33, ENTR1, PREB, SLC15A4, ENSG00000248161, ENSG00000283224, C1orf220, CLDN16, LSM14A, GGA2, RBM24, LRFN4, R3HDM1, RBBP9, PTPN1, AC245014.1,
ENSG00000263627, EEF1A1, RMND5A, AC015795.1, LOC124903931, BSCL2, ACSM1, AP5S1, TSPAN1, CSNK1G2, NACC1, ZNF717, RPL35, ENSG00000269038, MIR4522, ROSSALIND, ENSG00000224614, ZNF235, NDUFB1, ARHGAP17, RBPMS, ENSG00000255508, NIPSNAP2, AGO2, ENSG00000197536,
C1GALT1C1, SRGAP3, NUDT9, EI24, RALGDS, PLEKHB1, KRTAP10-5, ENSG00000226900, APOOL, ZNF282, TTLL4, ALG9, XKR6, DESI2, MRPS24, POLE, ENSG00000272562, RNASEH2C, CNOT7, LOC100130612, HEATR1, CETN3-AS1, ENSG00000279369, LIG4, SHKBP1,
OXA1L-DT, ENSG00000232044, TBC1D32, RPS20, BRMS1, RWDD1, CAMSAP1, TEX9, PCCB, ADD3-AS1, C6orf47, NDE1, ABCC11, GPR141, NARS2, SLC75A1, ZNF236-DT, TATDN2, LBR, ENSG00000280187, RANBP10, CARF, ENSG00000225938, PCGF5, CC2D2A,
ENSG00000181135, NUDT8, TRMT2A, PRDX6, PARG, SEC11C, SLC9B2, NSD3, GDPGP1, UBR7, AIMP2, FKBP7, DDX19A-DT, PIK3CA, UGGT2, PLEC, ENSG00000261002, CCND3, H4C8, ANP32A, DNM2, LINC03065, SGMS2, MAD2L1, ENSG00000273596,
SNORD26, ZZEF1, ATP2A1-AS1, RPL29, SCLY, HDHD2, SLC35B1, ENSG00000236617, SLC2A11, USP38, BCL2L2, PPP1R42, DLGAP5, RMI2, ENSG00000265257, RN7SKP114, TSPAN12, GLS, AGPS, RRAS2, ENSG00000226856, ENSG00000253720, MTPN, CENPC, CDS1,
RNF139-DT, RAB3GAP1, CCNYL1, LOC127814295, CENPA, CLDN12, PRMT7, LRIG2, ORMDL3, IL12RB1, EGLN3, MORN5, SNRPB, LINC00528, COPG2, AC002310.2, SLC38A10, RPRM, INTS6-AS1, DENND6B, DAXX, JAK3, MBD1, LRRC8A, CLEC17A,
SLC43A1, NEO1, INTS12, MRPL13, ENSG00000269307, ZNF217, SYT9-AS1, THAP4, WDR33, MRPS27, SLX4, DHX30, KRTCAP2, ZNF236, NIPSNAP1, H2AZ2, FILIP1L, MPZL1, RNF212, WDR74, C19orf48P, PDCD2L, Z98752.4, TSLIG3C, SELENOF,
RGS3, FBXO11, ZNF263, DDX17, SESTD1, DNAJC10, NSL1, DHX15, RNF2, HDLBP, MAP3K8, NR3C1, PGAP3, CXXC1, ZNF414, TMEM14B, HTATSF1, SNRNP200, PRMT5, RNU7-94P, ETF1, ARFGAP1, ENSG00000158169, NUDT16L1, ZNF333,
FIG4, KLHL20, ACSS3, CCAR2, ENSG00000267740, H1-10, NGLY1, SLC35E1, DIMT1, SEPTIN9, AGGF1, LOC105372295, IKBIP, S1PR1, TTC4, TRIM28, ZEB2-AS1, ACIN1, SLC25A26, DNAJC25-GNG10, NFKBIA, ZNF57, LINC02541, DDX25, TAPBP,
NCK1-DT, WDR44, PCCA, ENSG00000252139, NOXO1, MAP2K5, MIR4757, ORC4, SREK1, BCAR1, UGDH, RAD21, MLLT10, PSTK, C1orf210, C19orf25, TNFSF10, CRY1, PARD6A, DDX39B-AS1, MGME1, ACY1, EPHA3, KAT7, SHBG,
PPID, TUBGCP3, TXNDC12, DDX3X, PMS1, SNORA78, ZNF681, DLG2, REL, PRKD1, CCDC134, PHACTR2, IFNAR2, UBE2H, CENPH, ARHGEF33, SGK1, FBXL18, CHCHD3, ZZZ3, INKA1, AC008608.2, MADD, SLC25A16, S100A6,
DYRK1B, ENSG00000228750, TFDP1, UAP1, ENSG00000280671, ENSG00000254732, DMTF1-AS1, LINC00467, RPS15A, BOLA1, CHCT1, PEBP1, RRP36, PRKAB1-AS1, PRIM2, AL035427.1, ATF6B, RABGGTB, STXBP5, L3MBTL4, KIAA0319L, SLCO5A1-AS1, ASTN1, RBBP6, KANK1,
ITPR2, MRRF, RING1, AC064801.1, TRIM27, ENSG00000266904, GGCTP1, PAK1, OTULIN, GTF2E1, LSM8, GUSBP5, CBFA2T3, PCDHGA11, ENSG00000224311, LOC100289230, KLC1, MBTPS2, AL732314.6, UBE2F-SCLY, TSSK6, COIL, FAHD2A, SETBP1, ENSG00000246263,
SET, ZBED3, TPR, ACAD9, RBM18, CCT4, ENSG00000224616, PPP6R1, LYPD5, MAX, ENSG00000267314, SPART, ZNF433, ENSG00000272192, PDCD11, ITPRIP, RAB11B-AS1, ENSG00000250529, FAM174A, SURF1, ACTR3, BMS1P4-AGAP5, FHIP2A, SLC41A2, AP4E1,
ANKS1B, DR1, ARFGEF1, CUTC, SNX2, FAM120AOS, ATP5F1C, PEX3, SNORA73A, PTPN13, PDE11A, RBBP8, KLHL18, TIMM10B, ERMP1, TENT4B, NR4A1, INTS4, PCM1, CIP2A, RHEX, NUB1, RPRD1B, PSMB8, HCG27,
SASS6, RRP7A, POLR1G, ZNF583, HMBS, PXN-AS1, ENSG00000258311, KMT5B, LZTS3, TMEM70, AHCYL2, IQCH-AS1, KDM2B, MED30, PLXDC1, HMGN2, RNF14, SF1, NSFL1C, PDCD7, ENSG00000249881, AC083880.1, FYTTD1, SLC39A5, ZNF519,
BCL2L13, SERGEF, SNX21, SLC19A2, ENSG00000250299, MYL6B-AS1, SH3BP5, AC068790.6, NOP14, RNU6-92P, ELK3, WDR18, ZNF14, COA3, CAP2, SIRT1, M1AP, ZFP91, AL360157.1, PTCD2, AC005696.1, SEPSECS, EIF4G3, ZNF26, ENSG00000186369,
ENSG00000258256, SLC35F3, PDCD2, FREM1, CDKN2B-AS1, MCCC1, SLC30A6-DT, UBXN1, SEC61B, XNDC1N, ITGB1-DT, AC015849.2, ALKBH8, LENG9, TMEM178A, INO80B, PTGES3L-AARSD1, TSKU-AS1, MIR320C1, AL354919.2, CWC27, ENSG00000224897, ZNF564, PIKFYVE, WASF1
